Organism: Drosophila melanogaster
Source: Gene Ontology annotations
Aspect: molecular function
Evidence codes: IDA direct assay; IEA electronic annotation

Genes annotated directly (1):
- Ddc: enables, IDA PMID:33107224; IEA

GO term: 5-hydroxy-L-tryptophan decarboxylase activity
Catalysis of the reaction: 5-hydroxy-L-tryptophan + H+ = CO2 + serotonin.
Identifier: GO:0036467
Parent terms: is a aromatic-L-amino-acid decarboxylase activity
